menaquinone biosynthetic process
Dictyostelium discoideum, Gene Ontology annotations

The chemical reactions and pathways resulting in the formation of any of the menaquinones. Structurally, menaquinones consist of a methylated naphthoquinone ring structure and side chains composed of a variable number of unsaturated isoprenoid residues. Menaquinones that have vitamin K activity and are known as vitamin K2.

Identifier: GO:0009234
Synonyms: menaquinone anabolism; menaquinone biosynthesis; menaquinone formation; menaquinone synthesis; menatetrenone biosynthesis; menatetrenone biosynthetic process
Parent terms: is a menaquinone metabolic process; is a ketone biosynthetic process
Aspect: biological process
Evidence codes: IEA electronic annotation

Genes annotated directly (1):
- DDB_G0287509 (UbiA prenyltransferase family protein): involved in, IEA
